Relations of Homo sapiens SNHG3 in curated interaction databases, through Pathway Commons

SNHG3 interacts with HNRNPH1 (BioGRID) [PMID 26760575]; RIGI (BioGRID) [PMID 32513696]; TRIM25 (BioGRID) [PMID 29117863]; UTP23 (BioGRID) [PMID 28082392].